Organism: Homo sapiens
Source: DisGeNET, all sources
Class: Neoplastic Process

Score below 0.1, mostly text-mined (13):
CCR7 BRCA2 CDC42 EGFR JAK3 PIK3CA PIK3CB PIK3CD PIK3CG CCL19 STAT3 VEGFA SMUG1

Disease: Squamous cell carcinoma, metastatic
UMLS: C0334246
